Organism: Homo sapiens
Source: Harmonizome dataset TISSUES Text-mining Tissue Protein Expression Evidence Scores
Set type: tissue
Association: protein-tissue associations from automated text-mining of biomedical literature
Measurement: association by text-mining

Genes (1646):
CD4, IL2, FOXP3, HLA-B, CD19, CD79A, CD40, CD5, HLA-A, IL4, CD40LG, NCAM1, PRF1, TNF, CTLA4, CD86, CD69, CD80, IL2RA, ICAM1, HLA-C, TRAC, GZMB, CCR5, FASLG,
LCK, CD38, CSF2, THY1, IL10, B3GAT1, CD27, IFNA1, CD276, TGFB1, CCR7, CD34, KLRK1, BCL6, BCR, IL7R, TNFSF13B, TBX21, IL1B, CXCR3, MBP, CD7, HLA-DRB1, CD44, CD22,
ITGAM, CD1D, ITGAL, CXCL10, RAG2, B2M, NELFCD, IL6, PTPRC, CD58, TP53, CD68, RAG1, IL17A, CD83, IL7, CXCL9, AICDA, CCL3, ALB, INS, KLRD1, SELL, GATA3, KLRC1,
TLR9, HLA-E, BTK, ITGA4, PAX5, MOG, VCAM1, IL5, ERVW-1, SYK, STAT6, CCL2, CD247, IL1A, STAT3, KLRB1, TLR4, TFRC, SRC, IDO1, IL15, KLRA1P, NCR1, ADA, TNFRSF18,
CASP3, TNFRSF1A, TIA1, CCR6, CD48, ITGAE, REL, BCL2L1, LYZ, FYN, CD79B, STAT1, PMEL, CXCL12, TLR2, CCL5, NFAT5, GZMA, ANXA5, VAV1, IFNG, STAT4, CCL21, CD52, CXCR5,
CCND1, CD33, DNTT, LTA, TNFSF10, CCL13, IRF4, JAK3, AKT1, CD70, OAT, HSPD1, CXCL13, LAMP1, BAX, CD8B, CCL17, MICA, CASP8, LYN, MYD88, SH2D1A, TLR7, CRP, IL3,
FUT4, TNFSF9, CD2, NOTCH1, CCL19, PAX2, PDLIM7, LCP2, IGHV5-51, BCL2, CCR2, JUN, PTPN11, HLA-G, IGHV3-30, ATM, ALK, CD3G, CCL22, CCL4, TCF3, CIITA, ITK, IL21, IGH,
IL18, FLT3, TNFRSF1B, CCR3, KIR3DL1, FN1, TSPO, TLR3, KIR2DL1, CD209, PTPN3, MLANA, SELE, FCGR2B, BCL2L11, GNLY, MADCAM1, PNP, IGHV3-9, IL13, FCER2, HSPA4, KIR3DL2, LAG3, IL22,
ACP3, NFKBIA, LAT, PTPN12, CD1C, CCL20, PLCG1, CCR1, MALT1, CXCL8, ICAM3, CD72, KLRG1, CD8A, DCT, PDCD1, PTPRD, TNFSF4, MAGEA3, MRAP, IFNB1, TG, TSLP, TF, MTOR,
KIR2DL2, JAK2, ALPG, BCL10, ALPP, ALPL, CD28, CXCL11, CD226, PARP1, HLA-DPB1, MYC, DHDH, NR3C1, HPRT1, TNFRSF13C, IGLV7-43, KIR2DL3, HRAS, GNG8, ASRGL1, CR1, KRAS, IGHV4-39, ERBB2,
KLRC2, MUC1, ITGB2, HLA-DMA, TCL1A, CXCR4, BTLA, CD3D, MIF, MPO, CD1B, CDKN2A, CDR2, CD81, ABL1, H2AC20, RBP3, H2AC18, H2AC19, AIRE, RORC, EBF1, TAL1, CD24, NT5E,
MBTPS1, CD6, RELB, HLA-DRB5, FADD, LTBR, CD244, CARD17P, DPP4, GRB2, LY75, APOBEC3G, BLNK, CARTPT, EOMES, CR2, NT5C, JAK1, IRF1, SAG, POU2AF1, CDR1, SELP, IL2RG, HBA2,
TAPBP, CBL, RELA, HBA1, BIRC5, MICB, S1PR1, PPBP, SOD2, AFF2, MMP9, TYR, HLA-DRB4, CD37, FOS, SLAMF1, GLB1, TAT, CD9, LGALS1, IL12RB1, CD59, TNFSF8, CD55, ICAM2,
CD46, IFNA2, POMC, GCG, CABIN1, BCL3, TYROBP, PDCD1LG2, RUNX1, LGALS9, F8, TCHH, CCR8, MYO1G, CASP9, XIAP, GYPC, CD163, TRIAP1, IL16, CARS1, ETS1, ETV6, LEF1, ICOSLG,
CCL25, PRKDC, LMO2, PRDM1, CCND2, CCL4L1, GSTM1, DCK, ACKR1, IL23A, CCL4L2, PREB, C3, SOCS3, CAT, CCND3, ULBP1, CD74, FCGR1A, PLCG2, GSTT4, GSTT1, CXCR6, CHL1, PCNA,
EDA, GAD2, ITGA5, MRC1, HSP90B1, PIGA, TMPO, NFATC2, GSTA2, CD160, VIL1, DLL1, IL9, CREB1, CD274, OSTC, GSTA1, GSTA3, WAS, FTH1, PTPN22, GSTA4, CX3CR1, AHR, PRTN3,
H2AX, ULBP2, SELPLG, SOCS1, CSN1S1, SLC6A7, CXCL1, LTF, C5AR1, HNF4A, PTEN, NFATC1, HDAC9, FTL, BIRC3, RASGRP1, PTGDR2, MAPK8, GLIS2, CALR, RAE1, RBPJ, CTSC, TYK2, CD200,
IL1RN, MDM2, WT1, TRAF3, TNFSF18, CDK2, NBPF10, AOC3, CDKN1B, IL4R, HLA-DQB3, S100A9, CDK4, IGF1, PTGS2, ABCB1, APOE, TNFRSF14, CDA, SST, CXCL16, PHYH, NOS2, ITGA2, TERT,
ACTG1, CDKN1A, SLC35B2, TRAF1, HMGB1, FER, ZBTB7B, CCL27, TSHR, HSP90AA1, IL12B, GOT2, CCL11, CCL8, CXCR1, VEGFA, TNFRSF13B, IFNGR1, TLR1, GOT1, SPN, BCL11B, CADM1, XBP1, CRLF2,
FOXP2, RAC1, RFXANK, TXN, RAC3, PLEK, CTSS, CX3CL1, H3-3B, H3-3A, H3-7, TGFB2, DNAH8, CXCR2, NPS, GPR15, SIGLEC10, CD47, CCL7, TLR5, BST2, CALM1, SOS1, TARP, SPIB,
XRCC1, ARG1, AKAP17A, TNFRSF8, FCER1G, VIP, XRCC6, IKZF1, FYB1, IL27RA, SPI1, INSR, UNC13D, RNASE3, INPP5D, STAT5A, MYB, CALM3, CALM2, LGALS3, NPM1, PRKN, G6PC2, CARD11, CDH1,
TRAF6, CLEC4C, GPX1, CD180, CDK6, ACTB, HLA-DQA1, PRSS3, EGFR, ICOS, TTR, HLA-DQB1, TIMD4, FOXP1, PLP1, CCL18, SLAMF6, IGHV4-34, CCL1, GUSB, CSF3, LILRB1, ITGAX, SCARB2, KITLG,
BACH2, AFP, CD63, CD36, TK1, LY6E, GPX4, ACOT1, UNG, FCGR3A, PRL, TLR8, PHB2, LPO, LEP, PPARG, ULBP3, IRF3, SRSF1, GPX5, LAMP3, KLHL27, FCGR2A, CNTN5, TICAM2,
SCARB1, PIK3CD, TLX3, DNMT3B, STAT5B, ACE, NOD2, CISH, SKAP1, RNASEH2A, TAC1, SIRPA, DECR1, ELANE, LTB, BLK, MS4A1, RUNX3, MAGEA1, IL6R, WDR11, F3, SATB1, LYL1, IFNAR2,
MMP2, RAF1, EZR, SPP1, TRIM37, LDLR, STIM1, TXK, TPO, ID2, CENPV, UNK, GFI1, IRF7, PDC, PRAME, HECA, PBX1, FOXN1, STX11, ZNF185, CD84, MX1, STK16, GZMK,
IL31, FUT7, PPIA, PTPN6, IVL, ERCC2, NRAS, HBE1, DNMT1, ORAI1, CD1E, CSF1R, RIGI, KCNN4, TIMP1, CXCL2, HBZ, HP, TCF12, CSK, EPCAM, HPR, LY9, SDC1, CCNT1,
LMNA, TLX1, MSN, FKBP1A, CDC42, SMAD3, GAPDH, MAP4K1, ZBTB16, RB1, VDR, PSMB10, EGR1, ESR1, SEMA4D, MAPK14, P2RX7, GJB6, CYP1A1, C1R, TNFAIP3, CD200R1, NECTIN2, BATF, IRF5,
BMI1, FCRL4, PTPA, NOTCH2, MKI67, NGFR, MSH2, SLC5A8, ID3, ADRB2, LAIR1, NFKB2, CNTN2, KLRF1, EVPL, LIG4, TNFSF11, NGF, ESAM, TNFSF14, MGAM, NOTCH2NLA, SLC3A2, MS4A2, CDK9,
TNFRSF11B, RAB27A, GSK3B, HMOX1, NUP214, PDE4A, TIGIT, ZHX2, DSG3, STAC, HCK, TFDP3, IL27, NDUFA5, TRIM21, ITGA6, TMEM132D, TOP1, PDCL, XCL1, NFKBIB, CCR4, MAPK1, MAF, LMO1,
YY1, GIMAP5, AIFM1, EBAG9, NPB, NFIL3, CD53, HDAC1, TRIM5, EZH2, CRNN, SWAP70, AGO2, FAS, DOCK8, IMPDH1, MAG, KLF10, HRH2, SRY, FGR, PTER, SIGLEC7, ERAP1, EGR2,
NBPF8, IKBKB, SAMHD1, MIR17, MMP11, BCL11A, ARHGAP45, DPT, FSCN1, CD1A, POLR1D, STAT2, RDX, EBI3, IL2RB, KLF2, CD207, MECOM, HSPG2, ODC1, IRF6, MLH1, CRTAM, LGALS7, TMSB10,
CANX, MAPK3, TGFBR2, SERPINB9, GGT1, ITGA2B, TCF7, WNT3A, CD99, CMA1, APRT, GPI, CTRL, CXCL5, PIDD1, APAF1, PTH, ADK, KRTAP1-3, IRF2, DOCK2, SMARCA2, NAAA, SEPTIN4, LRRC32,
DIABLO, GSTP1, ART1, IL33, UEVLD, C1QBP, NRP1, KRTAP1-1, FBXW7, FOXO1, TNFRSF9, PI3, CYP2E1, DAPP1, PGM3, XRCC4, DCLRE1C, NFKB1, DHFR, CLPS, AXIN1, GZMM, CDK1, CTNNB1, DHODH,
IL1R1, BATF3, RP9, PLG, PGK1, ITGB3, JUND, PRNP, TNFRSF21, IGHV1-2, IKBKG, KLRC3, FIP1L1, CCNB1, HSPE1, CARD9, CTSB, BIRC2, H2BC7, H2BC4, KLK3, ALYREF, SLURP1, MMP3, PLA2G1B,
SMAD2, CREBBP, CTSD, TPMT, VWF, XCR1, CACNA2D4, CEACAM1, JAG1, IL32, MCM8, XRCC3, CTCF, DOCK5, PTS, LILRP1, CCL3L1, TYMS, KMT2A, GZMH, F2, NANP, AK5, CD3E, IFNA17,
IL12RB2, TNFRSF6B, SMUG1, ANK1, MTHFR, PIM2, BAGE2, SERPINA2, TGM2, RFX1, APOH, CTSG, C3AR1, PF4, TNFRSF25, CLEC2B, SMAD7, TRAF5, TLR6, RO60, PDGFB, ATP2C1, IFNAR1, DLL4, CEACAM8,
KIR3DL3, BCL2A1, LAT2, TIPARP, GADD45A, GRHL1, CRKL, IFNA21, MIR223, F9, SPART, SERPINH1, SH2D2A, RIPK1, CTSL, FOLH1, HSPA8, FSCN2, CYCS, RFX5, SAA1, TPT1, MGAT5, RFXAP, IGHV1-69,
IGHE, FSCN3, MCF2, SEBOX, XPC, NLRP3, HMGA2, FANCA, RGS1, FGFR1, PPIG, FLNC, LOXL1, FXYD5, JCHAIN, IL18RAP, G6PD, LILRA6, MRE11, BRCA1, CLEC10A, FLT1, CASP2, AR, ABO,
ADAM17, CALCA, SLA, LAIR2, FMR1, ITGB7, IFNL3, PPIB, FGF7, GCSAM, TRIM45, STXBP2, FGL2, IGKV1D-42, SH2B3, SERPINB1, MB, FCRL3, PTGER4, CLEC9A, CASP10, MMP10, MNT, SART1, TNFRSF10B,
ANPEP, POU2F2, BSG, KIR2DS4, ALCAM, RAC2, MLLT1, GLS2, THPO, GAB2, VAV2, EGR3, CDSN, IRAK4, LAP3, PDGFRA, WARS1, DLK1, VIPR1, FBLL1, TRADD, HBEGF, TEC, RAD51, FUT2,
CRK, FURIN, UTY, CLEC4A, TADA1, SORBS1, CNST, SOX11, FCMR, FGF2, IL33R, LTB4R, SERPINA9, USH2A, TNFSF15, MMP1, IRF8, BANK1, PIGT, MIB1, CAMLG, HDAC7, IL18BP, CFLAR, PTPRJ,
ANXA1, XPO1, ENO2, GLS, PDPN, LSP1, MSH6, ALOX5, CD82, LYVE1, LGALS4, DYNLT1, LILRB4, ERCC1, TSC22D3, TNFSF13, IL17RB, CCL24, PDE7A, RGMA, CYGB, BECN1, IL23R, RDH11, ATG5,
PVR, ADCY2, RASA1, RPS6KB1, MDC1, PDXK, IL10RA, HLA-DQA2, SNRNP70, CD96, S1PR3, ADAM10, MERTK, TMEM11, LIG3, HOXD9, C1GALT1C1, DICER1, SPHK2, MSLN, TRAF2, H2BC8, PAG1, HYLS1, MMP7,
HOXA9, DNMT3A, SGPL1, LATS1, MIR146A, SLAMF7, IL26, CSF2RA, SP1, NUCLEOLIN, MAPK9, PROM1, CD101, FLG, HDLBP, FCGRT, SH3BP2, H2BC6, H2BC10, SHKBP1, CSF1, CTSA, CASP6, TMSB4X, AQP4,
MNX1, ETS2, PXN, FANCC, DAXX, CLEC3A, GP2, RAD50, HMGCR, CD93, SHPK, CCR9, CIB1, ZAP70, BDNF, TIAL1, XPA, CEACAM5, MAGEA4, PDGFRB, PTPN2, CP, SKP2, EPHX1, NFATC3,
GSR, HLA-F, HCG4P11, BANF1, H2BC26, H2BC18, H2BC9, CAV1, H2BC5, TCF4, HSD17B10, LYST, TPBG, PGR, CD14, GLYCAM1, DMD, RNGTT, JAG2, H2BC1, TYRP1, PIGR, WAPL, TNC, IRAK1,
CRH, EFNA5, PLAU, ATL2, PPY, IL22RA1, SART3, OR10A4, EIF2AK4, ADGRE5, TFG, NUP153, AHCY, LAD1, ITGB1, GATA2, PIM1, HDAC2, NIT1, HAVCR1, PHLDA1, HPSE, PMS2, IZUMO1R, KRT14,
INSM2, CHEK1, TNFSF12, S100A8, OGG1, FCRL5, SPG7, IFITM1, NBN, NOD1, S1PR5, CNR1, FGF1, CD300A, NOTCH4, GFAP, ISG20, NFATC4, MCL1, CDKN2B, EPX, RHD, IRGM, H4C3, H4C2,
H4C1, H4C6, H4C5, H4C4, H4C12, H4C11, H4C9, H4C8, H4C15, H4C14, FKBP4, PRSS16, VAV3, CLEC4M, H4C13, H4C16, CAMKV, HCLS1, MIR21, VIT, OSM, TOB1, CREM, SMPD1, HIF1A,
EPO, TNFRSF17, IL11, SP100, NOTCH3, GPR183, PRKD1, PCLAF, FERMT3, ERAP2, IMPDH2, CASP7, LONP1, IGHJ6, CCL15, SRGN, GTF2I, FCRLA, PTK2B, MTAP, CFH, DSG1, ZBTB32, COL17A1, CFB,
RET, UMOD, DNM2, CYP2D6, MMP8, IFNL1, EIF2AK3, MAGEC1, PTHLH, HNRNPLL, SIRT1, HLA-DPA1, ITPR1, ARID3A, LY96, RAB3IL1, PFN2, NFKBIE, IFT122, EP300, STIM2, TGM4, IGBP1, TYRO3, SLC2A1,
FCRL1, STAP2, TNFRSF4, VPREB1, SOX4, EPOR, CTSW, APP, CYLD, PTPRCAP, AFF1, RETNLB, LEPR, GPR176, PGM1, CTAG2, ELAVL1, IGHV3-21, AGER, SHMT1, FGF19, SERPINA5, LILRB2, SOCS5, PTGDS,
POU2F1, PALLD, S1PR4, AQR, SLC17A5, PAEP, ISG15, SPTA1, NOG, ZP3, PKM, CAMP, HFE, CFP, MFGE8, RAET1E, TBP, RNASE1, TACR1, CYP2D7, MECP2, DGKA, IL17RA, ERCC5, BCHE,
TAL2, PLVAP, BRCA2, P2RY8, RAD21, PTCRA, JUNB, KLRC4, THBS1, UNC93B1, IRX2, PSCA, IAPP, APOB, CYP1B1, BTNL2, IGF2, CKAP2, IL18R1, MAML1, CCL16, SKP1, PSMB11, CORO1A, BID,
FKBP5, PPP3CA, MMUT, CLTA, PFN1, LRPAP1, ATR, KHDRBS1, LAMP2, CLN3, IL15RA, MCAM, PROK2, PIK3CG, IL13RA2, GRAP2, PDE6D, CLEC2D, RAPGEF1, GRAP, CHGA, APOA1, NF1, MAGEA6, GGT2P,
LIG1, IGF1R, GYPA, SIL1, SEMA4A, PPARGC1B, SIGLEC9, LCA10, HRK, GIMAP4, DDIT3, TCL1B, FOXO3, SNRPD1, BIK, SMARCA4, PPP3CB, NUP98, NLK, DAP, ACHE, HDAC11, P4HB, PPP2CA, TNIP1,
IFI30, MGMT, ITPR3, SLK, DKK1, CORT, BCAR1, CAST, KDR, FANCD2, HDAC3, GBA1, MBD4, HOXC4, CCL26, PFN4, SRPRA, GHR, IL21R, MAGEA10, POLH, YME1L1, LILRA2, ASNS, CYTH1,
GADD45B, MGAT4C, ENTPD1, BTN3A1, HK1, CHI3L1, TRPM7, NCF1, TSC2, BMF, SOCS2, REV1, SDC4, MMP12, GPR162, IL17RC, CLTC, PNMA2, PSMA7, GSTM2, LARS1, C4A, LDHB, EIF2S1, THBD,
LARGE1, DEF6, HLA-DMB, MYBL1, HVCN1, MACROH2A1, PTPN13, CFTR, PRLR, GYPE, DGUOK, CIMIP1, HDC, ST6GAL1, MET, MARCHF1, CDKN2C, BAK1, HLX, IFNGR2, PHF6, AXIN2, PMAIP1, MPIG6B, SFTPD,
UBASH3B, C5, SERPINB6, APC, APBB1IP, SDC2, TCF7L2, HLCS, PICALM, TREM1, F2R, SMAD4, FXN, MAPRE2, KLF13, IGLL1, NECTIN1, TGFB3, DLEU2L, SERPINA4, DTYMK, KMT2B, HPGDS, NKG7, AKAP13,
RHCE, MYOM3, EIF4EBP1, TBX1, RRM1, SERPINC1, HRH1, RC3H1, MACROH2A2, NSG2, TLR10, APOBEC3D, SP3, FCHSD2, FHL2, DHCR7, ASXL1, EPHA2, ID1, PLEKHA2, RARRES2, CYP1A2, GCH1, AIM2, MME,
SCYL1, PTPN1, CMKLR1, RARA, CLEC6A, ANXA2, H2AC14, H2AC7, IGHG1, SPHK1, H2AC12, ATF2, H2AJ, S100B, BMX, PPARA, RMND5A, HLA-DOA, SULT2A1, HAVCR2, CILK1, RFC1, MEFV, TCIRG1, CXCL3,
H2AC17, PMP2, H2AB1, H2AB2, PRRC2A, CNR2, H2AZ2, ADORA2A, SERPINA1, OSMR, H2AC11, S100A4, CYP2B6, TOX, TAF8, IFNE, EIF4E, AXL, TSN, DNASE1, CYFIP2, NCF1C, CLEC12A, CXCL6, H2AC8,
H2AC4, DPP8, MTCP1, CLEC7A, TNS1, ACTA1, GCK, DEFB4A, CES1, TIMP2, NEDD9, ZCCHC7, TERF1, MSMB, FBL, SERPINA6, RNASE2, BST1, PSEN1, RNASEL, FKBP2, PTCH1, TYMP, TAP2, PTPN7,
HMMR, ABCC1, TOP3A, ANG, FECH, DMBT1, FCER1A, KAT2B, EFHD2, SEMA7A, PPT1, IFI16, CD5L, SRF, DOK3, HSPA9, CSF3R, BTG1, BCL9, ILF3, ATG7, POLDIP3, NFATC2IP, TAP1, IRF9,
ART3, CD8B2, CHRNA4, PAK1, HSF1, ADAM22, FOSL1, NDUFAB1, CCL23, FOLR1, PTPRN, NLRP10, MAPT, MAP3K20, IFIH1, IGKV3-20, MPL, RARS1, SPNS2, PAK2, ACAN

Set: lymphoid cell
Any of the cells responsible for the production of immunity mediated by cells or antibodies and including lymphocytes, lymphoblasts, and plasma cells. Cells derived from stem cells of the lymphoid lineage: large and small lymphocytes, plasma cells. (BRENDA Tissue and Enzyme Source Ontology, BTO_0001096)
